# non-sequence-specific DNA binding, bending

Organism: Saccharomyces cerevisiae S288C
Source: Gene Ontology annotations
Aspect: molecular function
Evidence codes: IMP mutant phenotype

The activity of binding selectively and non-covalently to DNA in a sequence-independent manner and distorting the original structure of DNA, typically a straight helix, into a bend, or increasing the bend if the original structure was intrinsically bent due to its sequence.

Genes annotated directly (1):
- ARP5 (actin-related protein ARP5): enables, IMP (part of chromatin remodeling) PMID:41290000

Identifier: GO:0044378
Synonyms: DNA bending involving non-sequence-specific DNA binding
Parent terms: is a DNA binding, bending
